sox6
Homo sapiens, Harmonizome dataset GeneRIF Biological Term Annotations

SRY (sex determining region Y)-box 6. This gene encodes a member of the D subfamily of sex determining region y-related transcription factors that are characterized by a conserved DNA-binding domain termed the high mobility group box and by their ability to bind the minor groove of DNA. The encoded protein is a transcriptional activator that is required for normal development of the central nervous system, chondrogenesis and maintenance of cardiac and skeletal muscle cells. The encoded protein interacts with other family members to cooperatively activate gene expression. Alternative splicing results in multiple transcript variants.[provided by RefSeq, Mar 2009] (NCBI Entrez Gene Database, 55553)

Set type: biological term
Association: gene-biological term associations from literature-supported statements describing functions of genes
Measurement: association by literature curation

Genes (11):
BCL11A, MIR140, MIR155, MIR208A, NR0B1, SHOX, SNAI2, SOCS3, SOX5, SOX6, SOX9
